DPPA3 (developmental pluripotency associated 3)
Homo sapiens, TFLink, small- and large-scale evidence

Targets (19):
- COPS8 (COP9 signalosome subunit 8)
- WIZ (WIZ zinc finger)
- CTDSP2 (CTD small phosphatase 2)
- CDC42SE2 (CDC42 small effector 2)
- EML3 (EMAP like 3)
- CEP89 (centrosomal protein 89)
- HIC1 (HIC ZBTB transcriptional repressor 1)
- RIMS3 (regulating synaptic membrane exocytosis 3)
- GLIPR2 (GLI pathogenesis related 2)
- TRBV13 (T cell receptor beta variable 13)
- DNAJB4 (DnaJ heat shock protein family (Hsp40) member B4)
- SRF (serum response factor)
- STX6 (syntaxin 6)
- TECR (trans-2,3-enoyl-CoA reductase)
- PDK3 (pyruvate dehydrogenase kinase 3)
- FAAP24 (FA core complex associated protein 24)
- STK32B (serine/threonine kinase 32B)
- ROM1 (retinal outer segment membrane protein 1)
- SRRM1 (serine and arginine repetitive matrix 1)
